# normal cell wall alpha-glucan level

Organism: Schizosaccharomyces pombe
Source: PomBase single-locus phenotype annotations

A cell phenotype observed in the vegetative growth phase of the life cycle in which the amount of alpha-D-glucan measured in the cell wall is normal (i.e. indistinguishable from wild type).

Genes whose perturbation gives this phenotype (4):
- aah3 (GPI-anchored glycosyl hydrolase family 13 protein): aah3delta (deletion, Substance quantification) PMID:16751704
- ags1 (cell wall alpha-1,3-glucan synthase Ags1): ags1-1 (nucleotide_mutation, Not assayed or wild type, Substance quantification) PMID:9689051
- mok12 (spore wall alpha-1,3-glucan synthase Mok12): mok12+ (wild_type, Overexpression, Substance quantification) PMID:16420355; mok12delta (deletion, Substance quantification) PMID:16420355
- mok13 (cell wall alpha-1,3-glucan synthase Mok13): mok13delta (deletion, Substance quantification) PMID:16420355

Identifier: FYPO:0003795
Synonyms: normal cell wall alpha-D-glucan level; normal cell wall alpha-glucan level during vegetative growth
Parent terms: is a normal alpha-glucan level
